Organism: Homo sapiens
Source: Enrichr library Rummagene signatures
Set type: gene sets mined from supplementary tables of open-access papers
Resource: https://rummagene.com/

Labelled down (271):
NR2F1, ELF5, CUX1, CDX2, HOXA10, SOX13, NR2C2, ZIC4, MLXIPL, HSF2, SP2, PROX1, NRF1, TFAP2A, TFAP4, ESR2, RELA, RXRB, GLIS2, ETV3, CREB1, STAT1, VSX1, NFIC, TBX2,
NFYB, NFKB1, INSM1, CEBPD, E2F7, E2F8, POU2F1, NFYA, MYB, KLF13, HSF1, NKX2-8, BHLHE41, NKX3-2, ZEB1, PLAG1, EHF, GCM2, SP1, FOXD1, EBF1, FOXD2, TWIST1, POU4F1, IRF7,
EGR2, RXRG, POU3F2, ZBTB7A, EN1, NFATC2, CLOCK, RORA, ZIC1, TFEB, MEIS3, RUNX3, ONECUT1, PAX4, NR2F2, CEBPB, ELK1, MLX, PDX1, TFDP1, LEF1, LBX1, ELK4, POU1F1, POU5F1,
ETS1, TFAP2B, RAX, NRL, TBX19, E2F1, PAX7, ONECUT3, KLF14, RBPJ, NFKB2, MEF2A, CEBPA, POU2F2, FOXK1, HLF, SP4, MNT, USF2, STAT3, MYF6, FOXH1, VSX2, RFX3, POU6F2,
BHLHE40, SIX1, ETV5, MEIS3P2, NKX6-1, LMX1A, DBP, RFX4, RORC, POU3F4, GBX2, PAX5, CEBPE, ELK3, HNF4G, HOXD13, HESX1, ALX3, EGR3, MEF2C, HEY2, SOX15, KLF5, TFEC, HNF1A,
CUX2, TBR1, ESRRB, GRHL2, RELB, ZIC3, PROP1, FOXO3, POU3F1, HOXC10, HOXD11, IRF5, GLI2, GBX1, CTCF, HOXD12, ETV4, GATA2, MAX, XBP1, MTF1, MXI1, ELF3, POU4F3, POU3F3,
FOXC2, LHX2, FOXA1, SPDEF, FOS, ZBTB7C, GCM1, E2F6, OTX2, KLF9, E2F4, ZNF384, NFIL3, MEF2B, IRF1, FIGLA, FLI1, FOXP2, KLF16, ETV2, NHLH1, RUNX2, SMAD3, BORCS8-MEF2B, NR1H4,
YY1, PBX3, SPIC, TFAP2C, PAX1, PRDM1, FEV, LHX6, EGR4, EN2, NOTO, MEIS3P1, MEF2D, CREB3, ETV6, ELF4, PPARG, TCF7L2, ZBTB7B, CTCFL, ZNF24, POU5F1B, MSC, MNX1, FOXO6,
ISX, YY2, ZNF282, EMX2, NFIA, USF1, ID4, RORB, ZNF740, ERF, VDR, GMEB2, PAX3, ZNF263, PBX1, REL, TCF4, SRY, SREBF1, NR4A1, FOXI1, FOXO4, TBX4, EGR1, MSX2,
KLF4, FOXK2, SREBF2, ONECUT2, CDX1, MEIS2, SOX10, MSX1, TFE3, EMX1, FOXL1, POU4F2, ETV1, FOXC1, SP3, HEY1, HSF4, HOXC11, NEUROD1, ERG, EOMES, ELF1, MEOX1, TCF3, TCF7L1,
NFATC3, POU6F1, MITF, FOXP1, SNAI2, ZBTB18, TFDP3, HOXA13, HINFP, SIX2, FOXB1, RREB1, PHOX2A, TEAD2, GATA6, ASCL1, FOXG1, HOXB13, SP8, ZBTB33, NKX2-3

Set: PMC9247153-Table 1.Xlsx-All Down DEGs-TF
Study: PMC9247153
